Organism: Homo sapiens
Source: Gene Ontology annotations
Aspect: biological process
Evidence codes: IEA electronic annotation

Genes annotated directly (1):
- RPL22 (ribosomal protein L22): involved in, IEA

GO term: translation at presynapse
Translation that occurs at the presynapse.
Identifier: GO:0140236
Parent terms: is a translation at synapse
